# enlarged fourth ventricle

Organism: Mus musculus
Source: Mouse Genome Informatics, Mammalian Phenotype annotations of single-gene genotypes

increased size of the irregularly shaped cavity in the rhombencephalon, between the medulla oblongata, the pons, and the isthmus in front, and the cerebellum behind; it is continuous with the central canal of the cord below and with the cerebral aqueduct above, and through its lateral and median apertures it communicates with the subarachnoid space

Genes whose perturbation gives this phenotype (8):
- Fgfr2 (fibroblast growth factor receptor 2): Fgfr2<tm2Ewj>/Fgfr2<+> PMID:20077479
- L1cam (L1 cell adhesion molecule): L1cam<tm1Sor>/Y PMID:9580664
- Mks1 (MKS transition zone complex subunit 1): Mks1<tm1a(EUCOMM)Wtsi>/Mks1<tm1a(EUCOMM)Wtsi> PMID:23454480
- Npas3 (neuronal PAS domain protein 3): Npas3<tm1Ewb>/Npas3<tm1Ewb> PMID:16190882
- Rb1 (RB transcriptional corepressor 1): Rb1<tm1Brd>/Rb1<tm1Brd> PMID:1406932
- Sh3pxd2a (SH3 and PX domains 2A): Sh3pxd2a<tm1b(EUCOMM)Wtsi>/Sh3pxd2a<tm1b(EUCOMM)Wtsi>
- Tead1 (TEA domain family member 1): Tead1<Gt(ROSA5)Sor>/Tead1<Gt(ROSA5)Sor> PMID:7958896
- Zfp423 (zinc finger protein 423): Zfp423<Gt(XB409)Byg>/Zfp423<Gt(XB409)Byg> PMID:17524391

Identifier: MP:0008534
Synonyms: enlarged 4th ventricle; enlarged IVth ventricle; enlarged rhombencephalic ventricle; enlarged ventricle of rhombencephalon; enlarged ventriculus quartus; increased fourth ventricle size
Parent terms: is a abnormal fourth ventricle morphology; is a enlarged brain ventricles
